Organism: Homo sapiens
Source: Enrichr library Rare Diseases GeneRIF ARCHS4 Predictions
Set type: genes associated with a disease
Resource: https://www.ncbi.nlm.nih.gov/gene/about-generif

Genes (200):
CYP8B1, C9, ITIH3, ABCB4, FGB, OTC, HSD3B7, HGD, SERPINA1, ASGR2, F2, HMGCS2, AGXT2, ORM2, REEP6, CPN1, CYP4F2, HRG, ALB, FGA, HABP2, ANGPTL3, SHMT1, CYP2D6, CPN2,
APOA2, HPN, ARG1, TM4SF5, GLYCTK, CFHR1, EHHADH, AMBP, ANG, C8B, FTCD, FMO3, ADH1C, PLA2G12B, AGT, SEC16B, MBL2, CYP27A1, C5, ABCD1, MAT1A, ACY1, ABCG8, F9, HNF4A,
GATM, HPD, NR1H4, TAT, SLC22A7, ITIH2, APOC2, SLC10A1, ABCC6, MST1, UGT2B7, ORM1, AKR1C4, CYP4A22, HAO2, PLG, TF, CYP2B6, CYP4A11, RBP4, RGN, HPR, ADH4, HYAL1, VTN,
AADAC, HP, SLC22A1, ACSM2B, UGT1A4, ITIH1, RNF128, ENTPD5, GBP7, TMPRSS6, A1CF, ITIH4, ASGR1, SLCO1B1, CFH, APOH, GLYATL1, NAGLU, CFHR3, SELENOP, ACSM5, UGT2B4, PCSK6, MTND4P20, NR1I2,
CFI, C1S, NAT2, TMBIM1, SAA4, CFB, OSGIN1, ABCG5, AOX1, PC, HGFAC, APCS, HPX, SERPINA4, EPHX1, F11, GJB1, C3P1, MLXIPL, UROC1, APOC3, G6PC1, OAF, POR, C4A,
ACOT12, C8A, CYP2E1, BHMT2, FGG, GRN, ADH1A, PRODH2, SLC25A47, CYP2C9, CYP2A6, LGALS3BP, BHMT, HEXB, SERPINC1, ACOX2, AGXT, A1BG, FMO5, ALDH4A1, RP4-608O15.3, CYP2C18, ACAA1, CPB2, TDO2,
PLGLB2, ADH6, CYP2C8, APOC1, SLC38A3, BAAT, ACSM2A, KNG1, MST1P2, SERPIND1, SERPINF2, UGT2B10, PON1, INHBC, AMDHD1, C3, AFM, TST, CFHR5, FGL1, ADI1, TMEM176A, APOC4-APOC2, C2, PCK2,
GLYAT, GPT, PROC, SLC28A1, C6, SLC2A2, C4BPA, CFHR2, CTSD, HSD17B6, UGT2B15, ASL, GYS2, SLCO2B1, F12, APOA5, GNMT, DPYS, SDS, F7, F13B, FABP1, RP5-966M1.6, SERPINA5, HAO1

Gene list: Galactose epimerase deficiency
